ZNF732 (zinc finger protein 732)
Homo sapiens, ChEA3 tissue library, breast

Content: genes co-expressed with the factor in samples of this tissue

Co-expressed genes (300):
BRIP1, RP11-478C6.5, ZNF730, TUBD1, TTF2, ZDHHC20, NRAS, RPS6KB1, BRCA2, WDR20, TYW2, H3C8, NUCKS1, H1-5, ZBTB2, SLC25A24, ARPP19, ZNF845, FANCD2, ARID2, INTS2, TRIM37, SKA2, CSDE1, ALG10,
APPBP2, H4C4, RAD54B, HEATR6, STYX, RP11-255H23.2, LRRC58, MAPK6, CAND1, POLQ, H2AC14, H2BC10, PARD6B, XPO4, NUP210L, GRHL2, DHX9, PTDSS1, RPE, MED13, H3C6, TRIM33, BAGE2, H3C7, PSMD6,
DCLRE1B, ZBTB6, H2AC21, HIPK1, ACKR3, SRSF1, ADNP2, DPY19L4, MREG, H2BC6, NBN, GPHRB, TLK2, ZFP1, CPNE3, NCOA3, C2orf69, USP32, TMED8, ZNF721, PPP6R3, NSD1, SIKE1, RP11-38C17.1, OTUD6B,
GAPVD1, CHD8, BAG5, ZNF252P, NDUFB8P2, GEMIN5, SF3B3, TOPBP1, ZNF572, GABPB1, TMEM170A, BLM, GFRA1, RFWD3, B3GALNT1, H2BC13, RBAK, ATMIN, H4C5, BCAS2, PRMT6, PRELID3B, RNF139, NMD3, PHLPP2,
BRCA1, TOGARAM1, SLC25A15, PFDN4, H2AC8, H4C6, H2AC20, PTBP3, RP11-325L12.5, BRI3BP, CCDC117, ZNF724, ZNF525, NOTCH2P1, ZNF816, HECTD1, FANCI, RP1-34B20.21, ZBED6, NAA50, RAD51C, NDUFS3, SACK1B, PPM1D, SLC2A3P4,
AP4E1, PALB2, KDM5B, H2BC18, ZNF510, CEP15, TMOD3, DDX6, ZNF624, ZNF778, RBM27, ZNF695, SPOPL, RP11-478C6.6, RP11-15E18.5, H1-3, BTBD7, DCAF13, GEN1, IDE, SOCS4, RRN3, NECAP1, PP2D1, DDX59,
SCAF8, SAMD15, NOL11, PPP4R2, ZFP62, AP1G1, TATDN1, MYO5C, ANAPC1, THOC7, SUPT16H, ERCC6L2, TOP2B, RP11-77K12.1, LMBR1, SFT2D3, MCM4, CCDC83, ZNF148, SMG8, TBK1, C3orf38, INPP4B, CBX5, COIL,
FAM106DP, GAN, HENMT1, PRR11, STAG1, SIX4, RBM12B, RIF1, RFC3, PPP4R3B, H2AC10P, ATXN7, TNPO3, TRPM7, SMG1P6, TBC1D30, SP3, ADAT1, HAPSTR1, ZNF254, F11R, CLTC, EIF4B, TMEM178B, FANCM,
OR8B7P, DHX40, NRIP1, XRCC5, FUBP1, AKAP11, RP11-382A20.3, RP5-827C21.1, ZNF217, DCTN5, RGS9BP, RP1-168P16.3, USP37, CAMSAP1, SET, DDX20, GNAI3, SPTSSB, MCM2, TADA1, PDS5A, POLR1B, SNX4, RP11-290D2.5, USP10,
ELK4, OR8B6P, EML1, H4C14, HELZ, COX4I1P2, STX17, VANGL1, SPPL2A, TMEM64, SENP1, DNA2, H3C13, PRC1, ANKRD18EP, SUPT4H1P1, INTS8, SLC9A2, ATR, ZNF17, ATAD2B, ZFP90, FREM2, RP11-136H13.2, RP11-747H12.5,
ZNF286A, CDH26, TSPYL1, RANBP2, HMGN1, GFI1, SQLE, ZNF627, TDG, NCBP1, HERC3, GINS1, FASTKD2, ZNF887P, RP11-25H11.1, PIGHP1, ZNF12, TRIQK, RPRD1A, RP4-635A23.3, RPSAP42, MATR3, CSNK1G3, OFD1P15Y, RMDN1,
KICS2, PSPC1, H2AC7, OSGIN2, PSMD12, MYL6P4, NUP107, RPL32P9, G2E3, RP11-423H2.1, LEO1, ZMYM2, LNX2, SPDYE22P, UBA5, CTC-250P20.2, ARHGAP12, OR8B1P, HNRNPA1P21, PDE8A, RPSAP4, PTPN3, CENPN, CHD6, ZNF807P
